GW461104A
Homo sapiens, DSigDB

Evidence: kinase inhibitor profiling, GSK panel

Targets (1):
- EGFR (epidermal growth factor receptor): 0.0% of control activity at 0.1uM; 6.0% of control activity at 0.1uM; -1.51% of control activity at 1uM; 3.04% of control activity at 1uM
